# leukocyte mediated cytotoxicity

Organism: Canis lupus familiaris
Source: Gene Ontology annotations
Aspect: biological process
Evidence codes: IEA electronic annotation

The directed killing of a target cell by a leukocyte.

Genes annotated directly (2):
- PRF1 (perforin 1): involved in, IEA
- STXBP2 (syntaxin binding protein 2): involved in, IEA

Further genes annotated to more specific terms (28):
KLRK1, SNAP23, VAV1, CEBPG, CD2, FCGR2B, NECTIN2, CORO1A, PLEKHM2, LYST, PVR, LOC478984, DAO, MPO, CTSH, PCYOX1L, ARL8B, NFKBIZ, STX11, A0A8I3P952, LOC100683099, PIK3CB, GZMB, FCGR1A, F2,
KIF5B, TREM1, HCST

Identifier: GO:0001909
Synonyms: immune cell mediated cell death; immune cell mediated cell killing; immune cell mediated cytotoxicity; leucocyte mediated cytotoxicity
Parent terms: is a cell killing; is a leukocyte mediated immunity
Child terms with annotated genes: antibody-dependent cellular cytotoxicity (3); T cell mediated cytotoxicity (5); natural killer cell mediated cytotoxicity (17); neutrophil mediated cytotoxicity (5)
